Compound: GOSSYPETIN
Species: Homo sapiens
Database: Probes & Drugs

Targets (23):
- ALDH1A1 (aldehyde dehydrogenase 1 family member A1): biochemical pActivity 4.45
- ALOX15 (arachidonate 15-lipoxygenase): biochemical pActivity 5.4
- APEX1 (apurinic/apyrimidinic endodeoxyribonuclease 1): biochemical pActivity 6.3
- AURKB (aurora kinase B): biochemical pActivity 5.39
- CYP19A1 (cytochrome P450 family 19 subfamily A member 1): biochemical pActivity 4.96
- DAPK1 (death associated protein kinase 1): biochemical pActivity 4.06
- FBP1 (fructose-bisphosphatase 1): biochemical pActivity 4.62
- FBXO3 (F-box protein 3): biochemical pActivity 5.15
- GLA (galactosidase alpha): biochemical pActivity 4.55
- GROL: biochemical pActivity 6.04
- GROS: biochemical pActivity 6.04
- HPGD (15-hydroxyprostaglandin dehydrogenase): biochemical pActivity 4.75
- HSPD1 (heat shock protein family D (Hsp60) member 1): biochemical pActivity 5.12
- HSPE1 (heat shock protein family E (Hsp10) member 1): biochemical pActivity 5.12
- KDM4E (lysine demethylase 4E): biochemical pActivity 5.55
- KMT2A (lysine methyltransferase 2A): biochemical pActivity 4.55
- MAPT (microtubule associated protein tau): biochemical pActivity 5.45
- MEN1 (menin 1): biochemical pActivity 4.55
- NEU1 (neuraminidase 1): biochemical pActivity 6.1
- PIM1 (Pim-1 proto-oncogene, serine/threonine kinase): biochemical pActivity 6.37
- RAD52 (RAD52 DNA repair protein): biochemical pActivity 5.63
- SLCO2B1 (solute carrier organic anion transporter family member 2B1): cellular pActivity 4.09
- TST (thiosulfate sulfurtransferase): biochemical pActivity 6.48
